Organism: Homo sapiens
Source: MSigDB 2026.2.Hs, GO biological process

Members (266):
MIR193A, RDX, PSMA4, CUL5, POLE, PSMA6, MIR29A, CDK4, DPF2, FAM107A, SMARCD2, TRIAP1, ID2, ACVR1B, CCNE1, STIL, MN1, FHL1, SMARCD1, KLF4, CDK7, MIR372, CDK1, ANKRD17, CCNG2,
AKT1, KHDRBS1, PSMB3, PHF10, MYC, PIM1, INHBA, MIR10A, CCNA2, DACT1, WAC, MIR16-1, MUC1, DDRGK1, KANK2, APPL2, MIR221, AIF1, INO80, CCNP, CDKN1A, ACVR1, CDKN2C, CCL2, CCND1,
MIR29C, MIR495, CCNO, FBXW7, CCNB3, CDC7, KCNA5, TP63, DPF3, SMARCB1, CCNJ, CCNE2, CDK3, BCAT1, CCNI, APPL1, GPR15LG, MLF1, ACTL6B, CYP1A1, MIR638, SPDYA, APBB1, SMARCC1, PKD1,
KIF14, CDK10, PRMT2, CCND3, MIR15A, MTBP, TCF3, CCNA1, MIR451A, PLK3, MIR222, FGF10, TP53, CCNG1, RBL1, PTEN, PBRM1, TFDP3, PPP2CA, PPP6C, LATS1, TM4SF5, RBL2, FBXO43, SDE2,
PLK5, TFDP1, PLK2, TBX2, MIR520A, PSMB5, BRD7, TRIM39, RCC1, PKP3, E2F3, MIR133A1, CDK2, FBXO31, RPTOR, MIR137, CCNB1, STOX1, KMT2E, EIF4E, RRM1, SOX2, DPF1, PSME2, MAP3K11,
TERT, PLCB1, DDR2, CDC73, CDK6, SMARCC2, NANOGP8, CCNH, JADE1, CCNF, SMARCA4, MIR26A1, CDKN3, ADAM17, MNAT1, CUL2, CPAP, LATS2, PIAS1, CDK2AP2, CUL4B, PKD2, CRLF3, RPS6KB1, CDKN1B,
CCNI2, AMBRA1, RB1, SMARCD3, PIM2, ZNF655, PLCG2, MIR515-1, CDC25A, ATP2B4, PAGR1, RGCC, ACTB, ACTL6A, CAMK2A, GLI1, BCL7B, MIR362, SLFN11, APC, USP29, PSMA7, PSMB6, PRKDC, E2F1,
PSME1, MIR15B, CDKN2A, MIR30C2, DGKZ, PSME3, PSMA1, DDX3X, CACUL1, SMARCA2, GPNMB, SUSD2, TMSB4X, MIR519D, STXBP4, LSM10, WEE1, RFWD3, CUL1, BCL7C, PSMB4, TMEM14B, CCND2, SACK1D, PAF1,
NPAT, PSMB7, RASSF1, ARID1B, MIR29B1, EGFR, ZNF324, DLG1, PSMB1, UBE2E2, GPR132, EIF4EBP1, DCUN1D3, MBLAC1, PSMA5, MYO16, PSMB2, GFI1B, CCNJL, E2F7, MIR214, SASS6, CUL4A, HINFP, USP26,
CPSF3, RPA2, TAF1, ARID1A, PHF8, ADAMTS1, PSMA3, EZH2, PTENP1-AS, MIR503, GSPT1, CACNB4, TCIM, SKP2, CDC6, ARID2, RRM2, PTPN6, PSMA2, EIF4G1, SMARCE1, DBF4, MIR208A, MIR873, RBX1,
SKP1, ZC3H12D, KLF11, CDC34, LSM11, USP37, TRIM71, RPS27L, MIR520H, CDKN1C, CDKN2B, MIR892B, CCNB2, MIR133B, BCL7A, CDKN2D

Set: GOBP_CELL_CYCLE_G1_S_PHASE_TRANSITION
cell cycle G1/S phase transition
Exact source: GO:0044843
